THUMPD2 (Homo sapiens): relations recorded in MSigDB transcription factor motif sets

THUMPD2 has its expression controlled by ARNT; MAX; MSX1; MYC.